poly(A)+ mRNA export from nucleus
Homo sapiens, Harmonizome dataset GO Biological Process Annotations 2025

The directed movement of poly(A)+ mRNA out of the nucleus into the cytoplasm. (Gene Ontology, GO_0016973)

Link: http://amigo.geneontology.org/amigo/term/GO:0016973
Set type: biological process
Association: gene-biological process associations from curated gene annotations
Measurement: association by literature curation

Genes (24):
DDX19A, DDX19B, DDX25, ENY2, GLE1, HHEX, IWS1, MCM3AP, NUP133, NUP93, NXF1, NXF2, NXF3, NXT1, NXT2, PABPN1, PCID2, POLDIP3, SARNP, THOC2, ZC3H11A, ZC3H11B, ZC3H11C, ZC3H11D
